GO term: regulation of mitochondrial transcription
Species: Sus scrofa
Database: Gene Ontology annotations
Description: Any process that modulates the frequency, rate or extent of transcription occurring in the mitochondrion.
Identifier: GO:1903108
Synonyms: regulation of transcription from mitochondrial promoter
Parent terms: is a regulation of DNA-templated transcription; is a regulation of mitochondrial gene expression
Regulates: regulates mitochondrial transcription
Child terms with annotated genes: positive regulation of mitochondrial transcription (3)
Aspect: biological process
Evidence codes: IBA biological aspect of ancestor; IEA electronic annotation

Genes annotated directly (1):
- MTRES1 (mitochondrial transcription rescue factor 1): involved in, IBA; IEA

Genes annotated directly: involved in, IEA (4):
- KANSL1 (KAT8 regulatory NSL complex subunit 1)
- KANSL3 (KAT8 regulatory NSL complex subunit 3)
- KAT8 (lysine acetyltransferase 8)
- METTL4 (methyltransferase 4, N6-adenosine)

Further genes annotated to more specific terms (3):
- PRKAA1 (protein kinase AMP-activated catalytic subunit alpha 1)
- SIRT3 (sirtuin 3)
- TEFM (transcription elongation factor, mitochondrial)
